Organism: Homo sapiens
Source: Harmonizome dataset Pathway Commons Protein-Protein Interactions
Set type: interacting protein
Association: protein-protein associations from low-throughput or high-throughput protein-protein interaction data
Measurement: association by data aggregation

Genes (15):
TNFRSF1A PIAS4 TADA3 MOAP1 CDK5RAP2 APP EID1 EID3 UBC NGFR ELN EID2 KPNA2 NSMCE4A NAP1L5

Gene set: MAGEH1
melanoma antigen family H1. This gene belongs to the non-CT (non cancer/testis) subgroup of the melanoma-associated antigen (MAGE) superfamily. The encoded protein is likely associated with apoptosis, cell cycle arrest, growth inhibition or cell differentiation. The protein may be involved in the atRA (all-trans retinoic acid) signaling through the STAT1-alpha (signal transducer and activator of transcription 1-alpha) pathway. [provided by RefSeq, Aug 2013] (NCBI Entrez Gene Database, 28986)
Link: http://www.ncbi.nlm.nih.gov/gene/28986
